Organism: Canis lupus familiaris
Source: Gene Ontology annotations
Aspect: molecular function
Evidence codes: IEA electronic annotation

Genes annotated directly (1):
- GALNS (galactosamine (N-acetyl)-6-sulfatase): enables, IEA

GO term: N-acetylgalactosamine-6-sulfatase activity
Catalysis of the hydrolysis of the 6-sulfate groups of the N-acetyl-D-galactosamine 6-sulfate units of chondroitin sulfate and of the D-galactose 6-sulfate units of keratan sulfate.
Identifier: GO:0043890
Synonyms: acetylgalactosamine 6-sulfatase activity; galactose-6-sulfate sulfatase activity; N-acetyl-D-galactosamine-6-sulfate 6-sulfohydrolase activity; N-acetylgalactosamine 6-sulfatase activity; N-acetylgalactosamine-6-sulfate sulfatase activity
Parent terms: is a sulfuric ester hydrolase activity
